GDP-dissociation inhibitor activity
Candidozyma auris, Gene Ontology annotations

Prevents the dissociation of GDP from a GTPase, thereby preventing GTP from binding.

Identifier: GO:0005092
Synonyms: GDI
Parent terms: is a GTPase regulator activity
Child terms with annotated genes: Rab GDP-dissociation inhibitor activity (1); Rho GDP-dissociation inhibitor activity (2)
Aspect: molecular function
Evidence codes: IEA electronic annotation

Genes annotated directly (2):
- B9J08_005447: enables, IEA
- B9J08_004762: enables, IEA

Further genes annotated to more specific terms (3):
- CJI97_004528
- CJI97_002635
- CJI97_005530
